# ALys amyloidosis ORPHA:93561

Organism: Homo sapiens
Source: Enrichr library Orphanet Augmented 2021
Set type: genes associated with a disease
Resource: http://www.orphadata.org/

Genes (101):
- AIF1 (allograft inflammatory factor 1)
- ALOX5 (arachidonate 5-lipoxygenase)
- AOAH (acyloxyacyl hydrolase)
- APOBR (apolipoprotein B receptor)
- AQP9 (aquaporin 9)
- BIN2 (bridging integrator 2)
- BTK (Bruton tyrosine kinase)
- C1orf162 (chromosome 1 open reading frame 162)
- CCR1 (C-C motif chemokine receptor 1)
- CCR2 (C-C motif chemokine receptor 2)
- CCR5 (C-C motif chemokine receptor 5)
- CD14 (CD14 molecule)
- CD300A (CD300a molecule)
- CD300C (CD300c molecule)
- CD300LB (CD300 molecule like family member b)
- CD300LF (CD300 molecule like family member f)
- CD33 (CD33 molecule)
- CD4 (CD4 molecule)
- CD53 (CD53 molecule)
- CD84 (CD84 molecule)
- CD86 (CD86 molecule)
- CEACAM4 (CEA cell adhesion molecule 4)
- CLEC10A (C-type lectin domain containing 10A)
- CLEC12A (C-type lectin domain family 12 member A)
- CLEC5A (C-type lectin domain containing 5A)
- CLEC7A (C-type lectin domain containing 7A)
- CR1 (complement C3b/C4b receptor 1 (Knops blood group))
- CSF2RB (colony stimulating factor 2 receptor subunit beta)
- CSF3R (colony stimulating factor 3 receptor)
- CTSS (cathepsin S)
- CYBB (cytochrome b-245 beta chain)
- CYTH4 (cytohesin 4)
- DOK2 (docking protein 2)
- DPEP2 (dipeptidase 2)
- FCER1A (Fc epsilon receptor Ia)
- FCER1G (Fc epsilon receptor Ig)
- FCGR2A (Fc gamma receptor IIa)
- FCGR2B (Fc gamma receptor IIb)
- FCGR2C (Fc gamma receptor IIc (gene/pseudogene))
- FCGR3A (Fc gamma receptor IIIa)
- FCN1 (ficolin 1)
- FGD2 (FYVE, RhoGEF and PH domain containing 2)
- FGL2 (fibrinogen like 2)
- FGR (FGR proto-oncogene, Src family tyrosine kinase)
- FPR1 (formyl peptide receptor 1)
- FPR2 (formyl peptide receptor 2)
- FYB1 (FYN binding protein 1)
- GAPT (GRB2 binding adaptor protein, transmembrane)
- HCK (HCK proto-oncogene, Src family tyrosine kinase)
- HK3 (hexokinase 3)
- IGSF6 (immunoglobulin superfamily member 6)
- IL10RA (interleukin 10 receptor subunit alpha)
- ITGAL (integrin subunit alpha L)
- ITGAM (integrin subunit alpha M)
- ITGAX (integrin subunit alpha X)
- ITGB2 (integrin subunit beta 2)
- JAML (junction adhesion molecule like)
- KCNE3 (potassium voltage-gated channel subfamily E regulatory subunit 3)
- LAIR1 (leukocyte associated immunoglobulin like receptor 1)
- LCP2 (lymphocyte cytosolic protein 2)
- LILRA1 (leukocyte immunoglobulin like receptor A1)
- LILRA5 (leukocyte immunoglobulin like receptor A5)
- LILRB2 (leukocyte immunoglobulin like receptor B2)
- LRRC25 (leucine rich repeat containing 25)
- LST1 (leukocyte specific transcript 1)
- LY86 (lymphocyte antigen 86)
- LYZ (lysozyme)
- MNDA (myeloid cell nuclear differentiation antigen)
- MPEG1 (macrophage expressed 1)
- MS4A14 (membrane spanning 4-domains A14)
- MS4A4A (membrane spanning 4-domains A4A)
- MS4A6A (membrane spanning 4-domains A6A)
- MS4A7 (membrane spanning 4-domains A7)
- MYO1F (myosin IF)
- NCF1 (neutrophil cytosolic factor 1)
- NCF1B (neutrophil cytosolic factor 1B (pseudogene))
- NCF1C (neutrophil cytosolic factor 1C (pseudogene))
- NCF2 (neutrophil cytosolic factor 2)
- NCF4 (neutrophil cytosolic factor 4)
- NFAM1 (NFAT activating protein with ITAM motif 1)
- P2RY13 (purinergic receptor P2Y13)
- PARVG (parvin gamma)
- PLEK (pleckstrin)
- PTAFR (platelet activating factor receptor)
- PTPRC (protein tyrosine phosphatase receptor type C)
- RGS18 (regulator of G protein signaling 18)
- RNASE2 (ribonuclease A family member 2)
- RNASE6 (ribonuclease A family member 6)
- S100A8 (S100 calcium binding protein A8)
- S100A9 (S100 calcium binding protein A9)
- SASH3 (SAM and SH3 domain containing 3)
- SIGLEC14 (sialic acid binding Ig like lectin 14)
- SIGLEC7 (sialic acid binding Ig like lectin 7)
- SIGLEC9 (sialic acid binding Ig like lectin 9)
- SPI1 (Spi-1 proto-oncogene)
- TBXAS1 (thromboxane A synthase 1)
- TLR2 (toll like receptor 2)
- TLR8 (toll like receptor 8)
- TMEM150B (transmembrane protein 150B)
- TYROBP (transmembrane immune signaling adaptor TYROBP)
- VNN2 (vanin 2)
